GO term: protein localization to vacuole
Species: Aspergillus nidulans FGSC A4
Database: Gene Ontology annotations
Description: A process in which a protein is transported to, or maintained at, a location in a vacuole.
Identifier: GO:0072665
Synonyms: protein localisation to vacuole
Parent terms: is a protein localization to organelle
Child terms with annotated genes: protein targeting to vacuole (18); protein transport to vacuole involved in ubiquitin-dependent protein catabolic process via the multivesicular body sorting pathway (14); protein localization to vacuolar membrane (1)
Aspect: biological process
Evidence codes: IBA biological aspect of ancestor; IEA electronic annotation

Genes annotated directly (1):
- AN1412: involved in, IBA

Genes annotated directly: involved in, IEA (6):
- ANIA_01293 (vacuolar protein sorting family 37 protein)
- ANIA_02521 (ubiquitin-binding ESCRT-I subunit protein STP22)
- ANIA_05451 (ubiquitin domain-containing protein DSK2)
- ANIA_07106 (ESCRT-II subunit protein SNF8)
- ANIA_10129 (ESCRT-I subunit protein VPS28)
- npl4 (nuclear protein localization protein 4)

Further genes annotated to more specific terms (27):
- ANIA_00831 (SSH4 family protein)
- hulA
- ANIA_08291 (putative AP-3 complex subunit delta)
- vps27 (ESCRT-0 subunit protein VPS27)
- ANIA_00576 (ubiquitin-binding serine/threonine protein kinase VPS15)
- ANIA_07037 (ESCRT-II subunit protein VPS36)
- mvp1 (sorting nexin Mvp1)
- ANIA_00244 (CORVET complex membrane-binding subunit VPS8)
- ANIA_00777 (uncharacterized protein)
- ANIA_06898 (ESCRT-III subunit protein DID4)
- ANIA_05912 (Arf family GTPase ARL1)
- ANIA_03643 (putative endosomal peripheral membrane protein (Mon2))
- ANIA_06531 (protein vps45)
- bro1 (putative signal transduction protein BroA)
- ANIA_03842 (Rab family GTPase rabB)
- snf7
- ANIA_04915 (Rab family GTPase rabA)
- vps10
- ANIA_03003 (putative endosome-associated ubiquitin isopeptidase (AmsH))
- ANIA_04876 (protein vps41)
- ANIA_05857 (putative phospholipid metabolism enzyme regulator)
- mon1
- hse1
- ANIA_10407 (ZZ type zinc finger domain protein)
- ANIA_05710 (VHS domain protein)
- AN5812
- ANIA_06920 (ESCRT-III subunit protein VPS24)
